# xeroderma pigmentosum group F

Organism: Homo sapiens
Source: Alliance of Genome Resources disease annotations
Evidence codes: IAGP association of genotype and phenotype; IEA electronic annotation

A xeroderma pigmentosum characterized by milder symptoms and later onset of skin cancer that has material basis in homozygous or compound heterozygous mutation in the ERCC4 gene on chromosome 16p13.

Associated genes (1):
- ERCC4 (ERCC excision repair 4, endonuclease catalytic subunit): implicated, IAGP | implicated via orthology, IEA based on Ercc4 (Mmu)

Identifier: DOID:0110848
Synonyms: Xeroderma Pigmentosum, Complementation Group F; xeroderma pigmentosum, type F; xeroderma pigmentosum, type F/Cockayne syndrome; xeroderma pigmentosum VI; XP6; XPF
Parent terms: is a xeroderma pigmentosum
